# cellular response to glyoxal

Organism: Macaca mulatta
Source: Gene Ontology annotations
Aspect: biological process
Evidence codes: IEA electronic annotation

Any process that results in a change in state or activity of a cell (in terms of movement, secretion, enzyme production, gene expression, etc.) as a result of a glyoxal stimulus.

Genes annotated directly (1):
- PARK7 (Parkinsonism associated deglycase): involved in, IEA

Identifier: GO:0036471
Parent terms: is a cellular response to aldehyde
